Organism: Homo sapiens
Source: miEAA, NPInter mature

microRNAs (22):
hsa-miR-106a-3p, hsa-miR-106b-3p, hsa-miR-125a-3p, hsa-miR-185-3p, hsa-miR-20b-3p, hsa-miR-31-5p, hsa-miR-3139, hsa-miR-3184-3p, hsa-miR-365a-3p, hsa-miR-365b-3p, hsa-miR-3681-3p, hsa-miR-423-5p, hsa-miR-4306, hsa-miR-4644, hsa-miR-485-3p, hsa-miR-486-3p, hsa-miR-5195-3p, hsa-miR-519d-3p, hsa-miR-526b-3p, hsa-miR-532-3p, hsa-miR-6884-5p, hsa-miR-93-3p

microRNA set: RP11-66N24.4
